Structure: pharynx (part 3 of 4)
Species: Caenorhabditis elegans
Database: Alliance of Genome Resources curated wild-type expression
Description: the feeding organ, a neuro-muscular pump in the head of the animal, used to ingest food, bacteria suspended in liquid, filter them out, grind them up and transport posteriorly into the instestine.
Identifier: WBbt:0003681
Parent terms: is a organ; part of digestive tract; part of alimentary system
Child terms with annotated genes: pharyngeal nervous system (349); pharyngeal cell (895); pharyngeal segment (382); pharyngeal lumen (3)
Further genes annotated only to more specific terms: 639

Genes expressed here, continued:
- mdt-8: (Nematoda Life Stage, in situ reporter) PMID:15338614
- mecr-1: (Nematoda Life Stage, in situ reporter) PMID:15338614
- meg-4: (Nematoda Life Stage, in situ reporter) PMID:11997343
- mek-1: (Nematoda Life Stage, in situ reporter) PMID:18809575
- mel-11: (Nematoda Life Stage, immunohistochemistry) PMID:14522875
- memo-1: (L4 larva Ce, in situ reporter) PMID:28085666
- mep-1: (L2 larva Ce, in situ reporter) PMID:22901814
- metl-1: (Nematoda Life Stage, in situ reporter) PMID:15338614
- metr-1: (Nematoda Life Stage, in situ reporter) PMID:15338614
- mfap-1: (Nematoda Life Stage, in situ reporter) PMID:22829783
- mfsd-10: (Nematoda Life Stage, in situ reporter) PMID:15338614
- mgrn-1: (Nematoda Life Stage, in situ reporter) PMID:15338614
- mig-10 (Abnormal cell migration protein 10): (Nematoda Life Stage, in situ reporter) PMID:23028145; (Nematoda Life Stage, in situ reporter) PMID:15338614; 1 more
- mig-14: (Nematoda Life Stage, in situ reporter) PMID:18160347
- mig-15: (Nematoda Life Stage, in situ reporter) PMID:11967148
- mig-22: (Nematoda Life Stage, in situ reporter) PMID:15338614
- mig-23: (Nematoda Life Stage, in situ reporter) PMID:15338614
- mig-38: (Nematoda Life Stage, in situ reporter) PMID:15338614
- mig-6: (Nematoda Life Stage, immunohistochemistry) PMID:19297413
- mir-1 (ncRNA): (Nematoda Life Stage, in situ reporter) PMID:18981266; (Nematoda Life Stage, in situ reporter) PMID:29481550
- mir-231: (Nematoda Life Stage, in situ reporter) PMID:18981266
- mir-236: (Nematoda Life Stage, in situ reporter) PMID:29481550
- mir-245: (Nematoda Life Stage, in situ reporter) PMID:18981266; (Nematoda Life Stage, in situ reporter) PMID:29481550
- mir-247: (Nematoda Life Stage, in situ reporter) PMID:18981266
- mir-251: (Nematoda Life Stage, in situ reporter) PMID:18981266; (Nematoda Life Stage, in situ reporter) PMID:29481550
- mir-255: (Nematoda Life Stage, in situ reporter) PMID:29481550; (Nematoda Life Stage, in situ reporter) PMID:18981266
- mir-360: (Nematoda Life Stage, in situ reporter) PMID:18981266
- mir-45: (Nematoda Life Stage, in situ reporter) PMID:18981266
- mir-4813: (Nematoda Life Stage, in situ reporter) PMID:29481550
- mir-52: (Nematoda Life Stage, in situ reporter) PMID:20421599
- mir-53: (Nematoda Life Stage, in situ reporter) PMID:18981266; (Nematoda Life Stage, in situ reporter) PMID:20421599
- mir-58.1: (all stages Ce, in situ reporter) PMID:20226079
- mir-71: (Nematoda Life Stage, in situ reporter) PMID:26430702; (Nematoda Life Stage, in situ reporter) PMID:18981266
- mir-72: (Nematoda Life Stage, in situ reporter) PMID:18981266
- mir-797: (Nematoda Life Stage, in situ reporter) PMID:18981266
- mir-80: (Nematoda Life Stage, in situ reporter) PMID:24009527
- mir-82: (Nematoda Life Stage, in situ reporter) PMID:18981266
- mir-83: (Nematoda Life Stage, in situ reporter) PMID:29481550
- mir-84 (ncRNA): (Nematoda Life Stage, in situ reporter) PMID:18981266; (Nematoda Life Stage, in situ reporter) PMID:17065234
- mir-87: (all stages Ce, in situ reporter) PMID:20226079
- miro-1: (Nematoda Life Stage, in situ reporter) PMID:15338614
- misc-1: (Nematoda Life Stage, in situ reporter) PMID:21448454
- miz-1: (Nematoda Life Stage, in situ reporter) PMID:15338614
- mkk-4: (Nematoda Life Stage, in situ reporter) PMID:15338614
- mlc-1 (Myosin regulatory light chain 1): (Nematoda Life Stage, RNA in situ) PMID:9799259
- mlc-2: (Nematoda Life Stage, RNA in situ) PMID:9799259
- mlc-3: (Nematoda Life Stage, in situ reporter) PMID:21611156; (Nematoda Life Stage, in situ reporter) PMID:15338614
- mlc-5: (Nematoda Life Stage, in situ reporter) PMID:15338614
- mlck-1: (Nematoda Life Stage, expression assay) PMID:30088798; (Nematoda Life Stage, in situ reporter) PMID:30088798
- mlk-1: (Nematoda Life Stage, in situ reporter) PMID:18809575
- mlp-1: (Nematoda Life Stage, in situ reporter) PMID:15338614
- mnk-1: (Nematoda Life Stage, in situ reporter) PMID:25851606
- mnr-1: (Nematoda Life Stage, in situ reporter) PMID:24120132
- mom-5: (Nematoda Life Stage, expression assay) PMID:29348144
- mrp-1: (Nematoda Life Stage, in situ reporter) PMID:8947035; (Nematoda Life Stage, in situ reporter) PMID:15983401
- mrp-2: (Nematoda Life Stage, in situ reporter) PMID:15338614
- mrp-5 (Multidrug resistance-associated protein 5): (Nematoda Life Stage, in situ reporter) PMID:11997343; (Nematoda Life Stage, in situ reporter) PMID:24836561; 1 more
- mrpl-16: (Nematoda Life Stage, in situ reporter) PMID:15338614
- mrpl-28: (larva Ce, in situ reporter) PMID:20226563; (adult Ce, in situ reporter) PMID:20226563
- mrpl-38: (Nematoda Life Stage, in situ reporter) PMID:15338614
- mrps-16: (Nematoda Life Stage, in situ reporter) PMID:15338614
- mrps-17: (Nematoda Life Stage, in situ reporter) PMID:15338614
- mstr-1: (Nematoda Life Stage, in situ reporter) PMID:21611156; (Nematoda Life Stage, in situ reporter) PMID:15338614
- mtch-1: (Nematoda Life Stage, in situ reporter) PMID:15338614
- mthf-1: (Nematoda Life Stage, in situ reporter) PMID:29858166; (Nematoda Life Stage, in situ reporter) PMID:15338614
- mtl-1: (Nematoda Life Stage, in situ reporter) PMID:8428932; (Nematoda Life Stage, in situ reporter) PMID:23312285; 2 more
- mtm-1 (Phosphatidylinositol-3,5-bisphosphate 3-phosphatase mtm-1): (Nematoda Life Stage, in situ reporter) PMID:21490059
- mtm-5 (Myotubularin-related protein 5): (Nematoda Life Stage, in situ reporter) PMID:15338614
- mtr-4: (Nematoda Life Stage, in situ reporter) PMID:15338614
- mtss-1: (Nematoda Life Stage, in situ reporter) PMID:15338614
- mup-4: (Nematoda Life Stage, in situ reporter) PMID:11470827
- mxl-3: (Nematoda Life Stage, in situ reporter) PMID:23040073
- myo-1: (Nematoda Life Stage, immunohistochemistry) PMID:3320053
- myo-2: (Nematoda Life Stage, RNA in situ) PMID:16831832; (Nematoda Life Stage, in situ reporter) PMID:7925019; 2 more
- myo-5: (Nematoda Life Stage, in situ reporter) PMID:15338614
- myrf-1 (Myelin regulatory factor homolog 1, N-terminal): (Nematoda Life Stage, in situ reporter) PMID:15338614; (L1 larva Ce, expression assay) PMID:33950834
- nape-1: (Nematoda Life Stage, in situ reporter) PMID:25423491
- nape-2: (Nematoda Life Stage, in situ reporter) PMID:25423491
- nas-1: (Nematoda Life Stage, in situ reporter) PMID:15338614
- nas-14: (Nematoda Life Stage, in situ reporter) PMID:15338614
- nas-19: (Nematoda Life Stage, in situ reporter) PMID:15338614
- nas-25: (Nematoda Life Stage, in situ reporter) PMID:15338614
- nas-4: (Nematoda Life Stage, in situ reporter) PMID:17244357; (Nematoda Life Stage, in situ reporter) PMID:14653817
- nas-7: (Nematoda Life Stage, in situ reporter) PMID:15338614
- nasp-1: (Nematoda Life Stage, in situ reporter) PMID:23918784
- nath-10: (Nematoda Life Stage, in situ reporter) PMID:15338614
- ncam-1: (Nematoda Life Stage, in situ reporter) PMID:19341471; (all stages Ce, expression assay) PMID:32632143
- nck-1 (NCK (Non-Catalytic region of tyrosine Kinase) adaptor protein family): (Nematoda Life Stage, in situ reporter) PMID:21443870
- ncl-1: (Nematoda Life Stage, in situ reporter) PMID:15338614
- ncr-1 (NPC intracellular cholesterol transporter 1 homolog 1): (Nematoda Life Stage, in situ reporter) PMID:15509773
- ndab-1: (Nematoda Life Stage, in situ reporter) PMID:15338614
- ndk-1: (Nematoda Life Stage, in situ reporter) PMID:15338614
- ndua-5: (Nematoda Life Stage, in situ reporter) PMID:15338614
- ndub-5: (Nematoda Life Stage, in situ reporter) PMID:11997343
- nduf-7: (Nematoda Life Stage, in situ reporter) PMID:15338614; (Nematoda Life Stage, in situ reporter) PMID:26038366
- nduf-9: (Nematoda Life Stage, in situ reporter) PMID:15338614
- nep-1: (Nematoda Life Stage, in situ reporter) PMID:16081104
- nex-1: (Nematoda Life Stage, immunohistochemistry) PMID:8601586; (Nematoda Life Stage, immunohistochemistry) PMID:10341209; 1 more
- nex-2: (Nematoda Life Stage, in situ reporter) PMID:15338614
- nfi-1: (Nematoda Life Stage, in situ reporter) PMID:16242019
- ngp-1: (Nematoda Life Stage, in situ reporter) PMID:15338614
- nhl-1: (Nematoda Life Stage, in situ reporter) PMID:15338614
- nhl-2: (Nematoda Life Stage, in situ reporter) PMID:15338614
- nhr-111: (Nematoda Life Stage, in situ reporter) PMID:22690911
- nhr-112: (Nematoda Life Stage, in situ reporter) PMID:15338614
- nhr-123: (Nematoda Life Stage, in situ reporter) PMID:17244357
- nhr-129: (L2 larva Ce, in situ reporter) PMID:22901814
- nhr-131: (Nematoda Life Stage, in situ reporter) PMID:11997343
- nhr-133: (Nematoda Life Stage, in situ reporter) PMID:17244357
- nhr-15: (Nematoda Life Stage, in situ reporter) PMID:17244357
- nhr-152: (Nematoda Life Stage, in situ reporter) PMID:17244357
- nhr-153: (Nematoda Life Stage, in situ reporter) PMID:20460175
- nhr-154: (Nematoda Life Stage, in situ reporter) PMID:20460175
- nhr-156: (Nematoda Life Stage, in situ reporter) PMID:17244357
- nhr-17: (Nematoda Life Stage, in situ reporter) PMID:15338614; (Nematoda Life Stage, in situ reporter) PMID:16458514
- nhr-178: (Nematoda Life Stage, in situ reporter) PMID:20461074; (Nematoda Life Stage, in situ reporter) PMID:17244357
- nhr-179: (Nematoda Life Stage, in situ reporter) PMID:17244357
- nhr-185 (Nuclear Hormone Receptor family): (Nematoda Life Stage, in situ reporter) PMID:15338614
- nhr-20: (Nematoda Life Stage, in situ reporter) PMID:15338614
- nhr-206: (Nematoda Life Stage, in situ reporter) PMID:17244357; (Nematoda Life Stage, in situ reporter) PMID:20460175
- nhr-208: (Nematoda Life Stage, in situ reporter) PMID:20460175
- nhr-213: (Nematoda Life Stage, in situ reporter) PMID:17244357
- nhr-219: (Nematoda Life Stage, in situ reporter) PMID:15338614
- nhr-221: (adult hermaphrodite Ce, in situ reporter) PMID:22901814
- nhr-228 (NR LBD domain-containing protein): (Nematoda Life Stage, in situ reporter) PMID:17244357
- nhr-231: (Nematoda Life Stage, in situ reporter) PMID:17244357
- nhr-237: (Nematoda Life Stage, in situ reporter) PMID:17244357
- nhr-245: (L2 larva Ce, in situ reporter) PMID:22901814
- nhr-25: (Nematoda Life Stage, in situ reporter) PMID:10772806
- nhr-28: (Nematoda Life Stage, in situ reporter) PMID:17244357; (Nematoda Life Stage, in situ reporter) PMID:10545240
- nhr-4: (Nematoda Life Stage, in situ reporter) PMID:16458514
- nhr-42: (L3 larva Ce, in situ reporter) PMID:22901814; (Nematoda Life Stage, in situ reporter) PMID:17244357
- nhr-44: (Nematoda Life Stage, in situ reporter) PMID:17244357
- nhr-47: (Nematoda Life Stage, in situ reporter) PMID:15338614
- nhr-50: (Nematoda Life Stage, in situ reporter) PMID:15338614
- nhr-54: (Nematoda Life Stage, in situ reporter) PMID:17244357
- nhr-56: (Nematoda Life Stage, in situ reporter) PMID:17244357; (Nematoda Life Stage, in situ reporter) PMID:15338614
- nhr-57: (Nematoda Life Stage, in situ reporter) PMID:10545240; (Nematoda Life Stage, in situ reporter) PMID:17244357
- nhr-62: (Nematoda Life Stage, in situ reporter) PMID:17244357; (Nematoda Life Stage, in situ reporter) PMID:23935515
- nhr-64: (Nematoda Life Stage, in situ reporter) PMID:14738886
- nhr-65: (Nematoda Life Stage, in situ reporter) PMID:17244357
- nhr-69: (Nematoda Life Stage, in situ reporter) PMID:14738886
- nhr-7: (L1 larva Ce, in situ reporter) PMID:22901814; (adult Ce, in situ reporter) PMID:22901814
- nhr-76: (Nematoda Life Stage, in situ reporter) PMID:10545240
- nhr-77: (Nematoda Life Stage, in situ reporter) PMID:22901814
- nhr-84 (Nuclear Hormone Receptor family): (Nematoda Life Stage, in situ reporter) PMID:10545240
- nhr-86: (Nematoda Life Stage, in situ reporter) PMID:20461074
- nhr-98: (Nematoda Life Stage, in situ reporter) PMID:16480708
- nhx-8: (Nematoda Life Stage, in situ reporter) PMID:15338614
- nid-1: (Nematoda Life Stage, expression assay) PMID:32550405; (Nematoda Life Stage, immunohistochemistry) PMID:11071916
- nifk-1: (Nematoda Life Stage, in situ reporter) PMID:15338614
- nipi-3: (Nematoda Life Stage, in situ reporter) PMID:18394898
- nlp-13: (Nematoda Life Stage, in situ reporter) PMID:10676452
- nlp-15 (Neuropeptide-Like Protein): (Nematoda Life Stage, in situ reporter) PMID:10676452
- nlp-8: (Nematoda Life Stage, in situ reporter) PMID:10676452
- nlr-1: (Nematoda Life Stage, in situ reporter) PMID:15338614
- nmad-1: (Nematoda Life Stage, in situ reporter) PMID:23312285; (Nematoda Life Stage, in situ reporter) PMID:15338614
- nmt-1: (Nematoda Life Stage, in situ reporter) PMID:15338614
- nob-1: (Nematoda Life Stage, in situ reporter) PMID:15338614
- nog-1: (Nematoda Life Stage, in situ reporter) PMID:24552710
- nol-6: (Nematoda Life Stage, in situ reporter) PMID:15338614
- npp-15: (Nematoda Life Stage, in situ reporter) PMID:15338614
- npp-18: (Nematoda Life Stage, in situ reporter) PMID:15338614
- npp-19: (Nematoda Life Stage, in situ reporter) PMID:15338614
- npp-25: (Nematoda Life Stage, in situ reporter) PMID:15338614
- nra-4: (Nematoda Life Stage, in situ reporter) PMID:15338614
- nrd-1: (Nematoda Life Stage, in situ reporter) PMID:15338614
- nrde-3: (Nematoda Life Stage, expression assay) PMID:36790166
- nrfl-1 (Na(+)/H(+) exchange regulatory cofactor-like protein nrfl-1): (Nematoda Life Stage, in situ reporter) PMID:15338614
- nsf-1 (Vesicle-fusing ATPase): (Nematoda Life Stage, in situ reporter) PMID:16769048
- nspb-12: (Nematoda Life Stage, in situ reporter) PMID:36259463
- nspg-4: (Nematoda Life Stage, in situ reporter) PMID:11823633
- nstp-2: (Nematoda Life Stage, in situ reporter) PMID:15338614
- nstp-4 (UDP-N-acetylglucosamine/UDP-N-acetylgalactosaminetransporter nstp-4): (Nematoda Life Stage, in situ reporter) PMID:17652078; (Nematoda Life Stage, in situ reporter) PMID:15338614
- nte-1 (Patatin-like phospholipase domain-containing protein ZK370.4): (Nematoda Life Stage, in situ reporter) PMID:15338614
- ntfc-1: (Nematoda Life Stage, in situ reporter) PMID:15338614
- ntl-2.1: (Nematoda Life Stage, in situ reporter) PMID:15338614
- nud-2: (Nematoda Life Stage, in situ reporter) PMID:16996038
- num-1: (Nematoda Life Stage, in situ reporter) PMID:18493060
- numr-1: (Nematoda Life Stage, in situ reporter) PMID:20501697
- nuo-3: (Nematoda Life Stage, in situ reporter) PMID:15338614
- nurf-1: (Nematoda Life Stage, in situ reporter) PMID:23586691
- oatr-1: (Nematoda Life Stage, in situ reporter) PMID:15338614
- oga-1: (Nematoda Life Stage, in situ reporter) PMID:15338614
- ogdh-1: (Nematoda Life Stage, in situ reporter) PMID:15338614
- oig-2: (Nematoda Life Stage, in situ reporter) PMID:16458514; (Nematoda Life Stage, in situ reporter) PMID:21611156
- old-1: (Nematoda Life Stage, in situ reporter) PMID:11591319
- ooc-5 (Torsin-like protein): (Nematoda Life Stage, in situ reporter) PMID:24098140
- ost-1: (Nematoda Life Stage, in situ reporter) PMID:11997343; (Nematoda Life Stage, in situ reporter) PMID:8257796
- ostd-1: (Nematoda Life Stage, in situ reporter) PMID:15338614
- otpl-2: (fully-elongated embryo Ce, in situ reporter) PMID:20226563
- otub-1: (Nematoda Life Stage, in situ reporter) PMID:21611156; (Nematoda Life Stage, in situ reporter) PMID:17612406
- oxy-5: (Nematoda Life Stage, in situ reporter) PMID:21156009
- paa-1: (Nematoda Life Stage, in situ reporter) PMID:15338614
- pac-1: (Nematoda Life Stage, in situ reporter) PMID:11997343
- pacs-1: (Nematoda Life Stage, in situ reporter) PMID:16049479
- pad-1: (Nematoda Life Stage, in situ reporter) PMID:15338614
- pak-2: (Nematoda Life Stage, in situ reporter) PMID:15338614
- pals-22 (Retrotrans_gag domain-containing protein): (Nematoda Life Stage, in situ reporter) PMID:36191002
- pals-25: (Nematoda Life Stage, in situ reporter) PMID:36191002
- pals-26: (Nematoda Life Stage, in situ reporter) PMID:15338614
- pan-1: (Nematoda Life Stage, immunohistochemistry) PMID:22342905; (Nematoda Life Stage, in situ reporter) PMID:23682709; 1 more
- panl-2: (Nematoda Life Stage, in situ reporter) PMID:15338614
- paqr-1: (Nematoda Life Stage, in situ reporter) PMID:15338614
- parg-1: (Nematoda Life Stage, in situ reporter) PMID:15338614
- pars-2: (Nematoda Life Stage, in situ reporter) PMID:15338614
- pas-4: (Nematoda Life Stage, in situ reporter) PMID:15338614
- pat-12: (Nematoda Life Stage, in situ reporter) PMID:21130760
- pat-4: (Nematoda Life Stage, in situ reporter) PMID:12015115; (Nematoda Life Stage, in situ reporter) PMID:15338614
- pbrm-1: (Nematoda Life Stage, in situ reporter) PMID:15338614
- pbs-6: (Nematoda Life Stage, in situ reporter) PMID:16480708
- pck-2: (larva Ce, in situ reporter) PMID:32841230
- pcs-1: (Nematoda Life Stage, in situ reporter) PMID:20221439
- pde-2: (Nematoda Life Stage, in situ reporter) PMID:15338614
- pdhb-1: (Nematoda Life Stage, in situ reporter) PMID:15338614; (Nematoda Life Stage, in situ reporter) PMID:21533078
- pdhk-2: (Nematoda Life Stage, in situ reporter) PMID:22848591; (Nematoda Life Stage, in situ reporter) PMID:16049479
- pdk-1: (Nematoda Life Stage, in situ reporter) PMID:26842781; (Nematoda Life Stage, in situ reporter) PMID:10364160
- pdl-1: (Nematoda Life Stage, in situ reporter) PMID:15338614
- peb-1: (1.5-fold embryo Ce, in situ reporter) PMID:15165844; (L2 larva Ce, in situ reporter) PMID:22901814; 11 more
- peli-1: (Nematoda Life Stage, in situ reporter) PMID:15338614
- pept-3: (Nematoda Life Stage, in situ reporter) PMID:10734106
- pes-1: (Nematoda Life Stage, in situ reporter) PMID:21177963
- pes-4: (Nematoda Life Stage, in situ reporter) PMID:8364222
- pezo-1: (Nematoda Life Stage, in situ reporter) PMID:34854875
- pfd-1: (Nematoda Life Stage, in situ reporter) PMID:15338614; (Nematoda Life Stage, in situ reporter) PMID:21611156
- pfk-1.1: (Nematoda Life Stage, in situ reporter) PMID:11997343
- pfn-2: (L3 larva Ce, in situ reporter) PMID:22901814; (Nematoda Life Stage, immunohistochemistry) PMID:16317718; 1 more
- pgam-5: (Nematoda Life Stage, in situ reporter) PMID:23040073
- pgm-1: (Nematoda Life Stage, in situ reporter) PMID:15338614
- pgp-1: (Nematoda Life Stage, immunohistochemistry) PMID:7743993
- pgp-12 (P-GlycoProtein related): (Nematoda Life Stage, in situ reporter) PMID:15338614
- pgp-14: (Nematoda Life Stage, in situ reporter) PMID:15338614; (Nematoda Life Stage, in situ reporter) PMID:17194779; 1 more
- pgp-2: (Nematoda Life Stage, in situ reporter) PMID:15522294; (Nematoda Life Stage, in situ reporter) PMID:15338614
- pgp-3: (Nematoda Life Stage, immunohistochemistry) PMID:7743993
- pgp-6: (Nematoda Life Stage, in situ reporter) PMID:15338614
- pgp-9: (Nematoda Life Stage, in situ reporter) PMID:15522294; (Nematoda Life Stage, in situ reporter) PMID:15338614
- pha-1: (Nematoda Life Stage, in situ reporter) PMID:7607088
- pha-2: (Nematoda Life Stage, in situ reporter) PMID:15282157
- pha-4: (L3 larva Ce, in situ reporter) PMID:22901814; (embryo Ce, in situ reporter) PMID:20174564; 6 more
- phb-1: (Nematoda Life Stage, in situ reporter) PMID:19812672
- phb-2: (Nematoda Life Stage, in situ reporter) PMID:15338614; (Nematoda Life Stage, in situ reporter) PMID:19812672
- phdh-1: (Nematoda Life Stage, in situ reporter) PMID:15338614
- phf-5: (Nematoda Life Stage, in situ reporter) PMID:12359262
- phg-1: (Nematoda Life Stage, immunohistochemistry) PMID:11955608
- phm-2: (Nematoda Life Stage, in situ reporter) PMID:30965033
- picd-1: (larva Ce, in situ reporter) PMID:35835800
- pifk-1B: (Nematoda Life Stage, in situ reporter) PMID:15338614
- pign-1: (Nematoda Life Stage, in situ reporter) PMID:27980068
- pigv-1: (Nematoda Life Stage, in situ reporter) PMID:25807459
- pink-1: (Nematoda Life Stage, in situ reporter) PMID:19251702
- pinn-1: (Nematoda Life Stage, in situ reporter) PMID:15338614
- pinn-4: (Nematoda Life Stage, in situ reporter) PMID:11997343; (Nematoda Life Stage, in situ reporter) PMID:21611156
- pir-2: (Nematoda Life Stage, in situ reporter) PMID:11997343
- pitr-1: (Nematoda Life Stage, expression assay) PMID:27449055; (Nematoda Life Stage, in situ reporter) PMID:27449055
- pitr-3: (Nematoda Life Stage, in situ reporter) PMID:15338614
- pkn-1: (Nematoda Life Stage, in situ reporter) PMID:21611156; (Nematoda Life Stage, in situ reporter) PMID:15338614
- plag-15: (all stages Ce, in situ reporter) PMID:34130592
- pld-1: (Nematoda Life Stage, in situ reporter) PMID:15338614
- plr-1: (Nematoda Life Stage, in situ reporter) PMID:25448694
- plst-1 (Calponin-homology (CH) domain-containing protein): (embryo Ce, expression assay) PMID:28400443
- plx-1: (Nematoda Life Stage, in situ reporter) PMID:15338614
- png-1: (Nematoda Life Stage, in situ reporter) PMID:20130186
- pnk-4: (Nematoda Life Stage, in situ reporter) PMID:15338614
- pop-1 (Protein pop-1): (Nematoda Life Stage, in situ reporter) PMID:17244357
- ppfr-1 (Serine/threonine-protein phosphatase 4 regulatory subunit 1): (Nematoda Life Stage, in situ reporter) PMID:20226079
- ppk-2: (Nematoda Life Stage, in situ reporter) PMID:15338614
- ppk-3: (Nematoda Life Stage, in situ reporter) PMID:15338614
- ppm-1.A (Protein phosphatase ppm-1.A): (Nematoda Life Stage, in situ reporter) PMID:15338614
- ppm-2: (Nematoda Life Stage, in situ reporter) PMID:24810406
- pptr-1: (Nematoda Life Stage, in situ reporter) PMID:19249087; (Nematoda Life Stage, in situ reporter) PMID:15338614
- pqbp-1.1: (Nematoda Life Stage, in situ reporter) PMID:19119319; (Nematoda Life Stage, in situ reporter) PMID:15338614
- pqn-67: (Nematoda Life Stage, in situ reporter) PMID:15338614
- pqn-75: (fully-elongated embryo Ce, expression assay) PMID:28916707; (Nematoda Life Stage, in situ reporter) PMID:11997343; 3 more
- pqn-92: (Nematoda Life Stage, in situ reporter) PMID:11997343
- prdx-2: (Nematoda Life Stage, in situ reporter) PMID:15338614
- prel-1: (Nematoda Life Stage, in situ reporter) PMID:15338614
- prmt-1: (Nematoda Life Stage, in situ reporter) PMID:21611156; (Nematoda Life Stage, in situ reporter) PMID:21531333; 1 more
- prp-8: (Nematoda Life Stage, in situ reporter) PMID:15338614
- prx-19: (Nematoda Life Stage, in situ reporter) PMID:11997343
- psme-4 (Proteasome activator complex subunit 4): (Nematoda Life Stage, in situ reporter) PMID:15338614
- ptb-1: (Nematoda Life Stage, in situ reporter) PMID:15338614
- ptl-1: (Nematoda Life Stage, in situ reporter) PMID:15338614; (Nematoda Life Stage, in situ reporter) PMID:21611156
- ptp-2: (Nematoda Life Stage, in situ reporter) PMID:17174523
- ptr-19: (Nematoda Life Stage, in situ reporter) PMID:15338614
- ptrn-1: (adult Ce, in situ reporter) PMID:26371552; (larva Ce, in situ reporter) PMID:26371552
- pxd-1: (Nematoda Life Stage, in situ reporter) PMID:15338614
- pxf-1: (Nematoda Life Stage, in situ reporter) PMID:15525675
- pxl-1 (Paxillin homolog 1): (Nematoda Life Stage, in situ reporter) PMID:21633109
- R04F11.5: (Nematoda Life Stage, in situ reporter) PMID:21611156; (Nematoda Life Stage, in situ reporter) PMID:15338614
- R05G6.10: (Nematoda Life Stage, in situ reporter) PMID:24098140
- R07B1.9: (Nematoda Life Stage, in situ reporter) PMID:15492775
- R07E5.4: (Nematoda Life Stage, in situ reporter) PMID:15338614
- R07E5.7: (Nematoda Life Stage, in situ reporter) PMID:15338614; (Nematoda Life Stage, in situ reporter) PMID:21611156
- R11F4.1: (Nematoda Life Stage, in situ reporter) PMID:15338614
- R13H4.5: (Nematoda Life Stage, in situ reporter) PMID:11997343
- R148.3: (all stages Ce, in situ reporter) PMID:28620088
- R53.5: (Nematoda Life Stage, in situ reporter) PMID:15338614
- rab-1: (Nematoda Life Stage, in situ reporter) PMID:15338614
- rab-10: (Nematoda Life Stage, in situ reporter) PMID:16394106
- rab-30: (Nematoda Life Stage, in situ reporter) PMID:15338614
- rab-6.2: (Nematoda Life Stage, in situ reporter) PMID:15338614
- rabx-5: (Nematoda Life Stage, in situ reporter) PMID:32966783
- rad-8 (Reticulon-4-interacting protein 1, mitochondrial): (Nematoda Life Stage, in situ reporter) PMID:21895890
- rap-2: (Nematoda Life Stage, in situ reporter) PMID:15338614
- rap-3: (adult Ce, expression assay) PMID:31387941; (larva Ce, expression assay) PMID:31387941
- rars-2: (Nematoda Life Stage, in situ reporter) PMID:11997343
- rbm-26: (Nematoda Life Stage, in situ reporter) PMID:15338614; (Nematoda Life Stage, in situ reporter) PMID:17244357
- rbm-28: (Nematoda Life Stage, in situ reporter) PMID:15338614
- rbm-39: (Nematoda Life Stage, in situ reporter) PMID:15338614
- rege-1: (Nematoda Life Stage, in situ reporter) PMID:15338614
- rer-1: (Nematoda Life Stage, in situ reporter) PMID:15338614
- rfip-1: (Nematoda Life Stage, in situ reporter) PMID:26539892
- rfl-1: (Nematoda Life Stage, in situ reporter) PMID:15338614
- rfp-1: (Nematoda Life Stage, immunohistochemistry) PMID:14732404
- rgr-1: (Nematoda Life Stage, in situ reporter) PMID:15338614
- rib-1: (2-fold embryo Ce, in situ reporter) PMID:28068429; (adult Ce, in situ reporter) PMID:28068429; 3 more
- rict-1: (Nematoda Life Stage, in situ reporter) PMID:19240135
- rme-1: (Nematoda Life Stage, in situ reporter) PMID:15338614; (Nematoda Life Stage, immunohistochemistry) PMID:11389442
- rme-6: (Nematoda Life Stage, in situ reporter) PMID:15895077
- rnf-145: (Nematoda Life Stage, in situ reporter) PMID:15338614
- rnr-1: (Nematoda Life Stage, in situ reporter) PMID:15338614
- rnst-2: (Nematoda Life Stage, in situ reporter) PMID:30102152
- rom-1: (Nematoda Life Stage, in situ reporter) PMID:15338614
- rpa-1: (Nematoda Life Stage, in situ reporter) PMID:15338614
- rpia-1: (Nematoda Life Stage, in situ reporter) PMID:15338614
- rpl-10L: (Nematoda Life Stage, in situ reporter) PMID:15338614
- rpl-11.2: (Nematoda Life Stage, in situ reporter) PMID:15338614
- rpl-12: (Nematoda Life Stage, in situ reporter) PMID:15338614
- rpl-17: (Nematoda Life Stage, in situ reporter) PMID:15338614
- rpl-19: (Nematoda Life Stage, in situ reporter) PMID:15338614
- rpl-23: (Nematoda Life Stage, in situ reporter) PMID:15338614
- rpl-24: (Nematoda Life Stage, in situ reporter) PMID:15338614
- rpl-28: (Nematoda Life Stage, in situ reporter) PMID:15338614
- rpl-31: (Nematoda Life Stage, in situ reporter) PMID:15338614
- rpl-32: (Nematoda Life Stage, in situ reporter) PMID:15338614
- rpl-34: (Nematoda Life Stage, in situ reporter) PMID:15338614
- rpl-7A: (Nematoda Life Stage, in situ reporter) PMID:15338614
- rpl-9: (Nematoda Life Stage, in situ reporter) PMID:15338614
- rplp-0: (Nematoda Life Stage, in situ reporter) PMID:15338614
- rplp-2.2: (Nematoda Life Stage, in situ reporter) PMID:11997343
- rpm-1 (E3 ubiquitin-protein ligase rpm-1): (Nematoda Life Stage, in situ reporter) PMID:10839354; (Nematoda Life Stage, in situ reporter) PMID:15338614
- rpn-10: (Nematoda Life Stage, in situ reporter) PMID:26828939
- rpn-5: (Nematoda Life Stage, in situ reporter) PMID:15338614
- rpn-6.1: (Nematoda Life Stage, in situ reporter) PMID:22922647
- rpn-7: (Nematoda Life Stage, in situ reporter) PMID:26828939; (Nematoda Life Stage, in situ reporter) PMID:15338614
- rpn-8: (Nematoda Life Stage, in situ reporter) PMID:15338614
- rpoa-2 (DNA-directed RNA polymerase I subunit RPA2 homolog): (Nematoda Life Stage, in situ reporter) PMID:15338614
- rps-14: (Nematoda Life Stage, in situ reporter) PMID:15338614
- rps-15A: (Nematoda Life Stage, in situ reporter) PMID:15338614
- rps-17: (Nematoda Life Stage, in situ reporter) PMID:15338614
- rps-21: (Nematoda Life Stage, in situ reporter) PMID:15338614
- rps-23: (Nematoda Life Stage, in situ reporter) PMID:15338614
- rps-27: (Nematoda Life Stage, in situ reporter) PMID:15338614
- rps-29: (Nematoda Life Stage, in situ reporter) PMID:15338614
- rps-4: (Nematoda Life Stage, in situ reporter) PMID:15338614
- rpsa-1: (Nematoda Life Stage, in situ reporter) PMID:15338614
- rpt-2 (putative 26S proteasome regulatory subunit 4): (Nematoda Life Stage, in situ reporter) PMID:15338614
- rpt-3: (Nematoda Life Stage, in situ reporter) PMID:15338614
- rpt-4: (Nematoda Life Stage, in situ reporter) PMID:15338614
- rpt-5: (Nematoda Life Stage, in situ reporter) PMID:15338614
- rsbp-1: (Nematoda Life Stage, in situ reporter) PMID:22629462
- rsd-3: (Nematoda Life Stage, in situ reporter) PMID:27306325
- rsf-1: (Nematoda Life Stage, in situ reporter) PMID:23294242
- rsks-1: (Nematoda Life Stage, in situ reporter) PMID:11997343
- rsp-1: (Nematoda Life Stage, in situ reporter) PMID:15338614
- rsp-3: (Nematoda Life Stage, in situ reporter) PMID:15338614
- rsp-8: (Nematoda Life Stage, in situ reporter) PMID:15338614
- rtcb-1: (Nematoda Life Stage, in situ reporter) PMID:15338614
